Organism: Homo sapiens
Source: Enrichr library Orphanet Augmented 2021
Set type: genes associated with a disease
Resource: http://www.orphadata.org/

Genes (101):
- ACTA1 (actin alpha 1, skeletal muscle)
- ACTC1 (actin alpha cardiac muscle 1)
- ACTN2 (actinin alpha 2)
- ACTN3 (actinin alpha 3)
- AMPD1 (adenosine monophosphate deaminase 1)
- ARPP21 (cAMP regulated phosphoprotein 21)
- ART1 (ADP-ribosyltransferase 1)
- ASB10 (ankyrin repeat and SOCS box containing 10)
- ASB15 (ankyrin repeat and SOCS box containing 15)
- ASB5 (ankyrin repeat and SOCS box containing 5)
- ATP1A2 (ATPase Na+/K+ transporting subunit alpha 2)
- ATP2A1 (ATPase sarcoplasmic/endoplasmic reticulum Ca2+ transporting 1)
- C10orf71 (chromosome 10 open reading frame 71)
- CACNA1S (calcium voltage-gated channel subunit alpha1 S)
- CACNG1 (calcium voltage-gated channel auxiliary subunit gamma 1)
- CASQ1 (calsequestrin 1)
- CASQ2 (calsequestrin 2)
- CAV3 (caveolin 3)
- CHRNA1 (cholinergic receptor nicotinic alpha 1 subunit)
- CHRND (cholinergic receptor nicotinic delta subunit)
- CKM (creatine kinase, M-type)
- COX6A2 (cytochrome c oxidase subunit 6A2)
- CSRP3 (cysteine and glycine rich protein 3)
- CTNNA3 (catenin alpha 3)
- DHRS7C (dehydrogenase/reductase 7C)
- DUSP13B (dual specificity phosphatase 13B)
- DUSP26 (dual specificity phosphatase 26)
- DUSP29 (dual specificity phosphatase 29)
- FBP2 (fructose-bisphosphatase 2)
- FGF6 (fibroblast growth factor 6)
- FNDC5 (fibronectin type III domain containing 5)
- HHATL (hedgehog acyltransferase like)
- HJV (hemojuvelin BMP co-receptor)
- HRC (histidine rich calcium binding protein)
- HSPB3 (heat shock protein family B (small) member 3)
- KBTBD13 (kelch repeat and BTB domain containing 13)
- KLHL38 (kelch like family member 38)
- KLHL40 (kelch like family member 40)
- KLHL41 (kelch like family member 41)
- LBX1 (ladybird homeobox 1)
- LDB3 (LIM domain binding 3)
- LMOD2 (leiomodin 2)
- LRRC14B (leucine rich repeat containing 14B)
- LRRC30 (leucine rich repeat containing 30)
- MYADML2 (myeloid associated differentiation marker like 2)
- MYBPC1 (myosin binding protein C1)
- MYBPC2 (myosin binding protein C2)
- MYF5 (myogenic factor 5)
- MYF6 (myogenic factor 6)
- MYH1 (myosin heavy chain 1)
- MYH2 (myosin heavy chain 2)
- MYH4 (myosin heavy chain 4)
- MYH6 (myosin heavy chain 6)
- MYH7 (myosin heavy chain 7)
- MYH8 (myosin heavy chain 8)
- MYL1 (myosin light chain 1)
- MYL11 (myosin light chain 11)
- MYL2 (myosin light chain 2)
- MYL3 (myosin light chain 3)
- MYMK (myomaker, myoblast fusion factor)
- MYO18B (myosin XVIIIB)
- MYOD1 (myogenic differentiation 1)
- MYOG (myogenin)
- MYOZ1 (myozenin 1)
- MYOZ2 (myozenin 2)
- NEB (nebulin)
- NMRK2 (nicotinamide riboside kinase 2)
- NRAP (nebulin related anchoring protein)
- NT5C1A (5'-nucleotidase, cytosolic IA)
- OPN4 (opsin 4)
- PGAM2 (phosphoglycerate mutase 2)
- PPDPFL (pancreatic progenitor cell differentiation and proliferation factor like)
- PPP1R3A (protein phosphatase 1 regulatory subunit 3A)
- PRKAG3 (protein kinase AMP-activated non-catalytic subunit gamma 3)
- PRSS42P (serine protease 42, pseudogene)
- PYGM (glycogen phosphorylase, muscle associated)
- RBFOX1 (RNA binding fox-1 homolog 1)
- RPL7P3 (ribosomal protein L7 pseudogene 3)
- RXRG (retinoid X receptor gamma)
- RYR1 (ryanodine receptor 1)
- SALL4P7 (spalt like transcription factor 4 pseudogene 7)
- SCN4A (sodium voltage-gated channel alpha subunit 4)
- SGCA (sarcoglycan alpha)
- SLN (sarcolipin)
- SMCO1 (single-pass membrane protein with coiled-coil domains 1)
- SMPX (small muscle protein X-linked)
- SMTNL2 (smoothelin like 2)
- SMYD1 (SET and MYND domain containing 1)
- SRL (sarcalumenin)
- STYXL2 (serine/threonine/tyrosine interacting like 2)
- SYNPO2L (synaptopodin 2 like)
- TNNC2 (troponin C2, fast skeletal type)
- TNNI1 (troponin I1, slow skeletal type)
- TRDN (triadin)
- TRIM54 (tripartite motif containing 54)
- TRIM63 (tripartite motif containing 63)
- UNC45B (unc-45 myosin chaperone B)
- VGLL2 (vestigial like family member 2)
- XIRP1 (xin actin binding repeat containing 1)
- XIRP2 (xin actin binding repeat containing 2)
- YIPF7 (Yip1 domain family member 7)

Gene list: Periodic paralysis with transient compartment-like syndrome ORPHA:397755
